Organism: Homo sapiens
Source: Rat Genome Database disease ontology annotations
Evidence codes: IAGP association of genotype and phenotype

Genes annotated directly (1):
- SCN5A (sodium voltage-gated channel alpha subunit 5): IAGP from ClinVar PMID:10532948; IAGP from ClinVar PMID:10973849; IAGP from ClinVar PMID:11076825; 44 more | susceptibility, IAGP from OMIM

Disease: familial atrial fibrillation 10
A familial atrial fibrillation that has material basis in heterozygous mutation in the SCN5A gene on chromosome 3p22.2.
Identifier: DOID:0061378
Synonyms: ATFB10
Parent terms: is a familial atrial fibrillation; is a autosomal dominant disease
